Organism: Danio rerio
Source: Gene Ontology annotations
Aspect: molecular function
Evidence codes: IEA electronic annotation

Genes annotated directly (1):
- hal: enables, IEA

Further genes annotated to more specific terms (4):
- ftcd (formimidoyltransferase cyclodeaminase)
- srr (serine racemase)
- zgc:162816 (zgc:162816)
- sdsl (serine dehydratase-like)

GO term: ammonia-lyase activity
Catalysis of the release of ammonia by the cleavage of a carbon-nitrogen bond or the reverse reaction with ammonia as a substrate.
Identifier: GO:0016841
Parent terms: is a carbon-nitrogen lyase activity
Child terms with annotated genes: L-serine ammonia-lyase activity (2); histidine ammonia-lyase activity (1); threonine deaminase activity (2); D-serine ammonia-lyase activity (1); formimidoyltetrahydrofolate cyclodeaminase activity (1)
